Relations of Homo sapiens CD226 in MSigDB transcription factor motif sets, through Pathway Commons

CD226 has its expression controlled by GFI1; LEF1; PBX1.